peptidyl-lysine dimethylation
Mus musculus, Gene Ontology annotations

The methylation of peptidyl-lysine to form peptidyl-N6,N6-dimethyl-L-lysine.

Identifier: GO:0018027
Parent terms: is a peptidyl-lysine methylation
Aspect: biological process
Evidence codes: IDA direct assay; IMP mutant phenotype; ISO sequence orthology; ISS sequence or structural similarity

Genes annotated directly (4):
- Ehmt1 (euchromatic histone methyltransferase 1): involved in, IMP PMID:15774718; ISO
- Ehmt2 (euchromatic histone lysine N-methyltransferase 2): involved in, ISS; ISO
- Setd7 (SET domain containing (lysine methyltransferase) 7): involved in, ISS; ISO
- Smyd2 (SET and MYND domain containing 2): involved in, IDA PMID:16805913
